Organism: Saccharomyces cerevisiae S288C
Source: Saccharomyces Genome Database phenotype annotations

Genes whose perturbation gives this phenotype (1):
- GPC1 (glycerophosphocholine acyltransferase): overexpression, classical genetics PMID:30514764

Phenotype: chemical compound accumulation: decreased (phosphatidylcholine 34:2)
Parent terms: is a chemical compound accumulation: decreased
